Organism: Bos taurus
Source: Gene Ontology annotations
Aspect: biological process
Evidence codes: IEA electronic annotation

Genes annotated directly (2):
- TMCC1 (transmembrane and coiled-coil domain family 1): involved in, IEA
- SNX1 (sorting nexin 1): involved in, IEA

GO term: endosome membrane tubulation
A membrane tubulation process occurring in an endosome membrane.
Identifier: GO:0097750
Synonyms: endosomal membrane tubulation
Parent terms: is a endosome organization; is a membrane tubulation
